Disease: Stolerman neurodevelopmental syndrome
Species: Mus musculus
Database: Alliance of Genome Resources disease annotations
Description: A syndrome that is characterized by developmental delay, often with motor and speech delay, mildly impaired intellectual development (in most patients), learning difficulties, and behavioral abnormalities, including autism spectrum disorder and that has material basis in heterozygous mutation in the KDM6B gene on chromosome 17p13.
Identifier: DOID:0081443
Synonyms: KDM6B-RELATED CONDITION; KDM6B-RELATED DISORDERS; NEDCFSA; NEDSST; Neurodevelopmental Disorder with Coarse Facies and Mild Distal Skeletal Abnormalities
Parent terms: is a syndrome; is a Facies; is a Neurodevelopmental Disorders; is a Musculoskeletal Abnormalities
Evidence codes: IEA electronic annotation

Associated genes (1):
- Kdm6b (KDM1 lysine (K)-specific demethylase 6B): implicated via orthology, IEA based on KDM6B (Hsa)
